Organism: Caenorhabditis elegans
Source: WormEnrichr library KEGG 2019
Set type: genes taking part in a curated pathway

Genes (20):
brd-1, rpa-4, rad-51, dss-1, rad-54.L, mre-11, top-3B, atm-1, R04F11.3, dog-1, rad-50, rpa-1, mus-81, him-6, mus-101, pold-1, pold-2, rpa-2, top-3A, rad-54.B

Set: Homologous recombination
